miR-10-5p (seed ACCCUGU)
Homo sapiens, TargetScanHuman 8.0

Members: hsa-miR-10a-5p UACCCUGUAGAUCCGAAUUUGUG; hsa-miR-10b-5p UACCCUGUAGAACCGAAUUUGUG

Method: default predictions from seed matches in 3' UTRs; a lower score predicts stronger repression

Cumulative weighted context++ score -0.4 or lower (33):
VWC2L GATA6 CRLF3 ELOVL2 HOXA3 ARSJ RPRD1A NCOR2 ERGIC2 SLC6A19 CADM2 SOBP CYTH1 USP46 RORB KCNA6 SMAP1 TFRC BDNF DAZAP1 SDC1 TFAP2C FLRT2 KLHL29 HCN1
RNF186 LIX1L FIGN RORA KPNA5 FLJ20373 NR6A1 HOXB3

Score from -0.4 to -0.2 (136):
- MTF2 (metal response element binding transcription factor 2)
- HOXA1 (homeobox A1)
- ZNF367 (zinc finger protein 367)
- TMEM183A (transmembrane protein 183A)
- EPHA8 (EPH receptor A8)
- SERTAD4 (SERTA domain containing 4)
- SNX12 (sorting nexin 12)
- TMEM168 (transmembrane protein 168)
- KLC2 (kinesin light chain 2)
- CRK (CRK proto-oncogene, adaptor protein)
- MAP3K13 (mitogen-activated protein kinase kinase kinase 13)
- NEDD4 (NEDD4 E3 ubiquitin protein ligase)
- INSYN2A (inhibitory synaptic factor 2A)
- NR4A3 (nuclear receptor subfamily 4 group A member 3)
- ESRRG (estrogen related receptor gamma)
- MANEAL (mannosidase endo-alpha like)
- ELOVL6 (ELOVL fatty acid elongase 6)
- ACTG1 (actin gamma 1)
- RAP2A (RAP2A, member of RAS oncogene family)
- ADGRL1 (adhesion G protein-coupled receptor L1)
- EBF2 (EBF transcription factor 2)
- ST6GALNAC6 (ST6 N-acetylgalactosaminide alpha-2,6-sialyltransferase 6)
- SLC6A5 (solute carrier family 6 member 5)
- ANKFY1 (ankyrin repeat and FYVE domain containing 1)
- ERI3 (ERI1 exoribonuclease family member 3)
- RASL10B (RAS like family 10 member B)
- MAP3K7 (mitogen-activated protein kinase kinase kinase 7)
- SH3D19 (SH3 domain containing 19)
- SSX2IP (SSX family member 2 interacting protein)
- KLF11 (KLF transcription factor 11)
- RYBP (RING1 and YY1 binding protein)
- GATA3 (GATA binding protein 3)
- TMEM167B (transmembrane protein 167B)
- TBC1D22B (TBC1 domain family member 22B)
- H3-5 (H3.5 histone)
- NR2C2 (nuclear receptor subfamily 2 group C member 2)
- CNNM4 (cyclin and CBS domain divalent metal cation transport mediator 4)
- CBX5 (chromobox 5)
- TRIM2 (tripartite motif containing 2)
- EPHA2 (EPH receptor A2)
- ZNF280C (zinc finger protein 280C)
- JARID2 (jumonji and AT-rich interaction domain containing 2)
- ATCAY (ATCAY kinesin light chain interacting caytaxin)
- ONECUT1 (one cut homeobox 1)
- ALPL (alkaline phosphatase, biomineralization associated)
- DOCK11 (dedicator of cytokinesis 11)
- NFIX (nuclear factor I X)
- SMTNL2 (smoothelin like 2)
- CTNNBIP1 (catenin beta interacting protein 1)
- CDC6 (cell division cycle 6)
- SNX18 (sorting nexin 18)
- DPF2 (double PHD fingers 2)
- WWC2 (WW and C2 domain containing 2)
- CASD1 (CAS1 domain sialic acid O acetyltransferase 1)
- ZMYND11 (zinc finger MYND-type containing 11)
- RP6-24A23.6
- TMEM121B (transmembrane protein 121B)
- WNT9B (Wnt family member 9B)
- PRKAA2 (protein kinase AMP-activated catalytic subunit alpha 2)
- PTPN4 (protein tyrosine phosphatase non-receptor type 4)
- MTF1 (metal regulatory transcription factor 1)
- PDE7A (phosphodiesterase 7A)
- ARIH2 (ariadne RBR E3 ubiquitin protein ligase 2)
- LRRFIP1 (LRR binding FLII interacting protein 1)
- ANXA7 (annexin A7)
- CLASP2 (cytoplasmic linker associated protein 2)
- BLZF1 (basic leucine zipper nuclear factor 1)
- BAZ1B (bromodomain adjacent to zinc finger domain 1B)
- H3-3B (H3.3 histone B)
- FNBP1L (formin binding protein 1 like)
- KLHDC10 (kelch domain containing 10)
- GTF2H1 (general transcription factor IIH subunit 1)
- ZFAND5 (zinc finger AN1-type containing 5)
- IL1RAPL1 (interleukin 1 receptor accessory protein like 1)
- ATXN2 (ataxin 2)
- CAMK2B (calcium/calmodulin dependent protein kinase II beta)
- LANCL1 (LanC like glutathione S-transferase 1)
- CSRNP3 (cysteine and serine rich nuclear protein 3)
- FOSL2 (FOS like 2, AP-1 transcription factor subunit)
- NR5A2 (nuclear receptor subfamily 5 group A member 2)
- VASH1 (vasohibin 1)
- IGSF1 (immunoglobulin superfamily member 1)
- TBX5 (T-box transcription factor 5)
- PRR15L (proline rich 15 like)
- TENT4B (terminal nucleotidyltransferase 4B)
- BCL6 (BCL6 transcription repressor)
- PCDH10 (protocadherin 10)
- PALM2AKAP2 (PALM2 and AKAP2 fusion)
- CDK6 (cyclin dependent kinase 6)
- ARK2C (arkadia (RNF111) C-terminal like ring finger ubiquitin ligase 2C)
- RHOBTB2 (Rho related BTB domain containing 2)
- GALNT1 (polypeptide N-acetylgalactosaminyltransferase 1)
- E2F3 (E2F transcription factor 3)
- FAM76A (family with sequence similarity 76 member A)
- IGDCC4 (immunoglobulin superfamily DCC subclass member 4)
- FXR2 (FMR1 autosomal homolog 2)
- KCTD16 (potassium channel tetramerization domain containing 16)
- BBX (BBX high mobility group box domain containing)
- BAZ2B (bromodomain adjacent to zinc finger domain 2B)
- KLF7 (KLF transcription factor 7)
- E2F7 (E2F transcription factor 7)
- SHANK3 (SH3 and multiple ankyrin repeat domains 3)
- SUSD6 (sushi domain containing 6)
- GABRB2 (gamma-aminobutyric acid type A receptor subunit beta2)
- SVOP (SV2 related protein)
- MAPKBP1 (mitogen-activated protein kinase binding protein 1)
- MTMR3 (myotubularin related protein 3)
- EPHA5 (EPH receptor A5)
- CTDSPL (CTD small phosphatase like)
- WBP11 (WW domain binding protein 11)
- CELF2 (CUGBP Elav-like family member 2)
- GOLGA3 (golgin A3)
- PRRT3 (proline rich transmembrane protein 3)
- UBE2I (ubiquitin conjugating enzyme E2 I)
- ITSN1 (intersectin 1)
- HOXD10 (homeobox D10)
- GPCPD1 (glycerophosphocholine phosphodiesterase 1)
- PIK3CA (phosphatidylinositol-4,5-bisphosphate 3-kinase catalytic subunit alpha)
- LRRC8B (leucine rich repeat containing 8 VRAC subunit B)
- HNRNPK (heterogeneous nuclear ribonucleoprotein K)
- TRIM66 (tripartite motif containing 66)
- NPAS3 (neuronal PAS domain protein 3)
- BMP2K (BMP2 inducible kinase)
- ANK1 (ankyrin 1)
- BCR (BCR activator of RhoGEF and GTPase)
- VIRMA (vir like m6A methyltransferase associated)
- CCNK (cyclin K)
- CTD-2267D19.3
- PTEN (phosphatase and tensin homolog)
- XRN1 (5'-3' exoribonuclease 1)
- RBM27 (RNA binding motif protein 27)
- PDE12 (phosphodiesterase 12)
- HAS3 (hyaluronan synthase 3)
- GPR61 (G protein-coupled receptor 61)
- ELAVL2 (ELAV like RNA binding protein 2)
- MDGA2 (MAM domain containing glycosylphosphatidylinositol anchor 2)

Score weaker than -0.2, or not scored (170):
ZBTB16 ARRDC3 DLGAP2 ZBTB43 TBL1X FZD2 FRS2 MYT1L WAPL SCARB2 SMURF1 NAV1 RB1CC1 CNTNAP5 PURG IFFO2 KPNB1 ANK3 RIMS2 KCNC3 NUFIP2 INO80D CEP15 ZNF827 CLCN5
TET2 DGKH BEND3 NFASC SESN3 SON FLT1 MCMBP SPAG9 SLC9A7 KCTD17 WDR26 ELAVL3 RP11-766F14.2 CADM1 ST8SIA1 BCL2L14 TENM2 ITGB8 CREB1 PPARGC1B ATF2 USF2 GJA9 FKBP15
PDE4A POLR3H CCDC71L ANKRD12 ZXDC L3MBTL3 UNC5B SLC38A2 MED1 STRN CPNE2 KCNH5 ARNT CEP85L SUFU ATXN7 TRPC1 CELF6 WNK3 TPP2 TIAM1 THRA TMEM132B MAPRE1 SPTY2D1
FBXO28 CDH19 HDAC4 TNRC6B ZDHHC18 BCL2L11 PEA15 LCOR NACC1 USP25 MTSS2 MLLT6 SHISA7 NCOA6 USB1 GINS2 HTT NT5DC1 KIAA1549 INHBB MBD5 GCLM CSMD1 JCAD CAMK2G
RNF180 TMEM170B AHSA2P SERPINE1 SETD9 NFAT5 ONECUT2 BCL2L2 STARD13 CEP350 SCN3A AAK1 SRSF1 AGPAT3 CNOT4 PURB BACH2 TGOLN2 GATAD2A OTUD7A ZNF202 TMEM260 ZDHHC21 ZC2HC1C EPHA4
SLC35G1 AGO3 CCDC88A SMAD2 CHD6 LHFPL4 FBXO30 RASAL2 BSN STK35 NONO MIEF1 DVL3 AFF4 LYVE1 TSPAN9 CNOT6 NUP50 PAPOLA ARHGEF12 KAT6B SAMD14 DORIP1 UBXN7 TMOD1
TFAP2A MYCBP CALCR DLG5 CTDSPL2 DLEC1 ZNF608 RBMS3 PEX5L BTRC NFE2L1 FADS3 CHL1 SLC25A1 MAP3K2 GABRB1 LGALSL IRS1 BICD2 P3H1
